expansion
Homo sapiens, Harmonizome dataset GeneRIF Biological Term Annotations

Set type: biological term
Association: gene-biological term associations from literature-supported statements describing functions of genes
Measurement: association by literature curation

Genes (400):
AKT1, PIK3CD, VEGFA, NOP56, CASP8, ELN, ARX, MS4A1, C9orf72, ST2, USP16, FLT3LG, FADD, LMO2, ABL1, CDKN1A, IL2RG, ATF6, UTRN, CDC25A, VASP, KLRC2, IL6, S100A9, IGF1R,
ADIPOQ, TMEM106B, TFF3, GLI1, BTK, DGKA, MIR146A, BMP2, CSTB, PDCD1, RELN, NOG, JPH3, ENTPD1, CD1C, KCNN3, ATXN10, IDO1, ISL1, IL17A, RPL7, LIN28A, CRISPLD2, DLK1, TNFRSF9,
NOTCH3, FCGR2B, IL4I1, CLU, PDGFC, SALL4, CD80, TRDV2, TGFB1, H2AX, WNT3A, BTLA, CD70, CCL4, KIR2DS2, SPP1, IGF2, EPOR, FGF7, RUNX1, ZIC2, MCOLN3, DENND2D, HMGA2, CDKN2A,
ALK, GAPDH, ATXN8OS, CCL2, NFE2, DNM1, MYCN, TNF, MIR223, CD274, VCAM1, TNFRSF4, GSK3B, APOBEC3B, KIR3DS1, MRC1, PXN, ATP2A1, NCAM1, ADRB2, CD63, LTBR, TP53, BMPR1B, SLC3A2,
FMOD, VCP, REG1B, BIRC3, RHEX, PRNP, NPNT, SCNN1G, STAT3, IFNG, ADAM10, OPA1, RRBP1, MMP14, IL21, IL2, ACTA1, CD1D, ABCG2, WT1, CX3CL1, TRG, CD40LG, SEC22B, ESR2,
NR3C1, CTLA4, CALCA, AHR, TCF4, IL12A, CCN1, FOXE1, SMAD1, IL10, BIRC5, RPL35, PRAME, CXCL12, ALDH18A1, TWIST1, MAPT, APP, FOXL2, IL17RA, CNBP, DUOX2, FCGR3B, ATM, CASP3,
IL15RA, GNL3L, MSH3, PABPN1, VCAN, NTF3, IL32, IHH, PPP2R2B, ITGAX, PROM1, IL33, DOCK8, NPPB, GJA1, MMP12, MICA, IGFBP4, SQSTM1, SERPINB7, RETN, FANCL, TRPV4, TNFSF11, AURKB,
LFNG, GHRH, HNF1A, MTOR, MIR21, FLT1, IL2RB, FCRL5, NOD2, CA9, RIPK3, XBP1, PTPN11, IL15, AR, BMI1, HTN3, TNFSF9, AICDA, TNFRSF13B, IL4, BMP4, TARDBP, IL7R, KEAP1,
PPARG, YAP1, VWF, TRGV9, NOS2, MPL, CCND1, RAF1, NTN1, REG3A, FANCD2, VENTX, VDAC2, MIR17HG, ATXN8, HOXA13, ATXN3, SOX2, HLA-A, TGFB2, HTT, TNFRSF11B, TGFA, HLA-G, RBL1,
SHH, ID1, TRBV5-2, IL27, HBB, IL7, TRNP1, ERCC6, CD34, IGFBP2, JAK2, KLK1, ATXN1, HOXD13, TAP1, IL12RB1, FEN1, PREP, PLEKHG4, DMD, RPL13A, BMPR2, PDGFRA, GATA2, PLCG2,
KLRK1, JMJD1C, NGFR, ARHGEF7, TTPA, HAVCR2, DMPK, CDH3, RBL2, TNFRSF17, PACSIN3, PTH, PTGS2, BIRC2, CD27, CD86, PAXIP1, REG1A, CCNC, MSH2, JAG1, HMOX1, BCR, HLA-B, IL2RA,
THPO, CORO1A, APOA1, BDNF, IL13, BCL3, PIGA, PHOX2B, CFTR, MIR155, TBP, ITK, KIR2DS4, TNFSF12, FOXP3, CR2, MARCO, ANGPT2, MMP7, LCK, GATA1, SRF, KIR3DL2, SAA1, GSTO1,
PTX3, TLR2, TCF3, PPM1D, GFI1B, S100B, CDKN2C, MECP2, SH2B3, SYK, SEC13, CD40, EZH2, FXN, TNFSF13B, GRN, CD4, FGFR1, ITIH1, PLK2, MECOM, DGKZ, TGFB3, KDR, MUS81,
ADD1, CTSS, TP63, FMR1-AS1, IGFALS, ATXN2, THBD, ARRB1, FGFR2, STAT5A, TAC1, ERN1, RET, ELP3, HIF1A, WNT1, CD8A, CD28, APTX, SERPINE2, APOE, HDAC3, CRABP2, PCNA, IL18,
TRA, FABP12, ABCA1, ATXN7, CXCR4, REG4, CELF1, ICOSLG, CTNNB1, FMR1, KLRG1, IKZF2, IGF1, B3GAT1, MAPK8, BCL6, LIF, NRG1, MEDAG, CD14, SCNN1A, PMAIP1, SCRG1, ATN1, SOCS3,
PTEN, PLAU, APC, EGFL6, NOTCH1, STAT5B, VDR, GATA3, MIR363, ESR1, IL9, CACNA1A, MCL1, RUNX1T1, NOS3, KLRD1, FGF9, IL25, KITLG, CDH1, FGF10, SPARC, MIR17, CDC42, CD19
